Organism: Bos taurus
Source: Gene Ontology annotations
Aspect: molecular function
Evidence codes: EXP inferred from experiment; IEA electronic annotation; ISS sequence or structural similarity

Genes annotated directly (2):
- PCYOX1 (prenylcysteine oxidase 1): enables, EXP PMID:9287348
- PCYOX1L (prenylcysteine oxidase 1 like): enables, ISS; IEA

GO term: farnesylcysteine lyase activity
Catalysis of the reaction: S-[(2E,6E)-farnesyl]-L-cysteine + O2 + H2O = (2-trans,6-trans)-farnesal + L-cysteine + H2O2.
Identifier: GO:0102149
Parent terms: is a prenylcysteine oxidase activity
